Organism: Homo sapiens
Source: Harmonizome dataset PFOCR Pathway Figure Associations 2023
Set type: pathway

Genes (7):
- ATF2 (activating transcription factor 2)
- FOS (Fos proto-oncogene, AP-1 transcription factor subunit)
- IRAK1 (interleukin 1 receptor associated kinase 1)
- JAK3 (Janus kinase 3)
- JUN (Jun proto-oncogene, AP-1 transcription factor subunit)
- RELB (RELB proto-oncogene, NF-kB subunit)
- TRADD (TNFRSF1A associated via death domain)

Set: PMC3033173__F2
LMP1 in promoting survival in PTLD (Pathway Figure Optical Character Recognition, )
Study: PMC3033173
Link: https://pfocr.wikipathways.org/figures/PMC3033173__F2.html
